# ubiquinone metabolic process (GO:0006743)

Organism: Caenorhabditis elegans
Source: WormEnrichr library GO Biological Process GeneRIF
Set type: genes linked to the term through PubMed papers that mention both

Genes (11):
coq-3, ND1, isp-1, nuo-1, let-721, clk-1, nuaf-3, coq-8, nuaf-1, sdhb-1, daf-16
